microRNA set: mir-6648
Species: Gallus gallus
Database: miEAA, miRBase Family precursor

microRNAs (2):
gga-mir-6648-1, gga-mir-6648-2
